PMC12146336-Data_Sheet_1.pdf-135-REL_REL
Homo sapiens, Harmonizome dataset Rummagene Transcription Factor Associations 2026

Study: PMC12146336
Set type: transcription factor
Association: gene-transcription factor associations from automated text-mining of biomedical literature
Measurement: association by text-mining

Genes (20):
- BCL6 (BCL6 transcription repressor)
- BIRC2 (baculoviral IAP repeat containing 2)
- BIRC3 (baculoviral IAP repeat containing 3)
- CDKN1A (cyclin dependent kinase inhibitor 1A)
- DUSP4 (dual specificity phosphatase 4)
- GADD45B (growth arrest and DNA damage inducible beta)
- IER2 (immediate early response 2)
- KLF2 (KLF transcription factor 2)
- LDLR (low density lipoprotein receptor)
- MAP2K3 (mitogen-activated protein kinase kinase 3)
- MSC (musculin)
- MYC (MYC proto-oncogene, bHLH transcription factor)
- NFE2L2 (NFE2 like bZIP transcription factor 2)
- NFKBIE (NFKB inhibitor epsilon)
- NR4A2 (nuclear receptor subfamily 4 group A member 2)
- PER1 (period circadian regulator 1)
- PLEK (pleckstrin)
- PNRC1 (proline rich nuclear receptor coactivator 1)
- ZBTB10 (zinc finger and BTB domain containing 10)
- ZFP36 (ZFP36 zinc finger CCCH-type)
